Organism: Mus musculus
Source: Enrichr library KOMP2 Mouse Phenotypes 2022
Set type: genes associated with a phenotype
Resource: https://www.mousephenotype.org/

Genes (66):
Lmod3, Ubl7, Mcph1, Alg13, Mlh1, Rab39b, Trappc2l, Ptp4a2, Sqstm1, Ccnb1ip1, Hook3, Gtf2b, Duox2, Ap4e1, Trap1, Kiss1r, Cox4i1, Nsun2, Cds1, Wdr62, Arfip1, Helq, Odad2, Lmnb2, Stx11,
Dbndd2, Tmem225, Ctsk, Lmtk2, Adnp2, Gpr39, Serpina5, Cep41, Cdk5rap2, Dync1li1, Prpsap2, Fus, Eppin, Morc4, Arl4d, Kdm3a, Vldlr, Prdm14, Pttg1, Otub2, Mei4, Ppl, Lpin2, Aire, Miga2,
Pik3cb, Rgl1, Ptp4a1, Hsd17b4, Fbxo7, Uhrf2, Phf20l1, Map2k2, Kdm4b, Syce2, Cdk4, Slc5a2, Zc3hc1, Pdcd6ip, Cdh11, Abca1

Set: Hypoplasia (MPATH:133)
